Organism: Homo sapiens
Source: Gene Ontology annotations
Aspect: biological process
Evidence codes: EXP inferred from experiment; IBA biological aspect of ancestor; IDA direct assay; IEA electronic annotation; TAS traceable author statement

Genes annotated directly (7):
- CYP11A1 (cytochrome P450 family 11 subfamily A member 1): involved in, IBA
- CYP11B1 (cytochrome P450 family 11 subfamily B member 1): involved in, TAS; IBA; IEA
- CYP11B2 (cytochrome P450 family 11 subfamily B member 2): involved in, IBA
- CYP17A1 (cytochrome P450 family 17 subfamily A member 1): involved in, TAS; IEA
- CYP21A2 (cytochrome P450 family 21 subfamily A member 2): involved in, TAS; IBA
- SERPINA6 (serpin family A member 6): involved in, TAS
- STAR (steroidogenic acute regulatory protein): involved in, IDA PMID:12530629; EXP PMID:7892608

Further genes annotated to more specific terms (1):
- CACNA1H (calcium voltage-gated channel subunit alpha1 H)

GO term: glucocorticoid biosynthetic process
The chemical reactions and pathways resulting in the formation of glucocorticoids, hormonal C21 corticosteroids synthesized from cholesterol.
Identifier: GO:0006704
Synonyms: glucocorticoid anabolism; glucocorticoid biosynthesis; glucocorticoid formation; glucocorticoid synthesis
Parent terms: is a glucocorticoid metabolic process; is a steroid hormone biosynthetic process
Child terms with annotated genes: cortisol biosynthetic process (5)
